Relations of Homo sapiens WRAP73 in curated interaction databases, through Pathway Commons

WRAP73 interacts with ACTA2 (IntAct) [PMID 26675238]; ACTL6B (BioGRID) [PMID 33961781]; AFG2B (BioGRID) [PMID 33961781]; AGPS (BioGRID) [PMID 34079125]; AHI1 (IntAct/BioGRID) [PMID 26638075]; AKAP8 (IntAct) [PMID 26545777]; ANXA2 (IntAct/BioGRID) [PMID 24981860]; ARG1 (IntAct/BioGRID) [PMID 24981860]; ARMC6 (IntAct/BioGRID) [PMID 17353931]; ATP2A3 (IntAct/BioGRID) [PMID 17353931]; ATXN10 (IntAct) [PMID 17353931]; BAG6 (IntAct/BioGRID) [PMID 17353931]; BICD2 (BioGRID) [PMID 28718761]; BRPF3 (BioGRID) [PMID 31753913]; CALM1 (IntAct) [PMID 26675238]; CCAR1 (BioGRID) [PMID 26186194]; CCAR2 (IntAct/BioGRID) [PMID 17353931]; CCDC14 (BioGRID) [PMID 34079125]; CCT2 (BioGRID) [PMID 26186194]; CDK2 (IntAct/BioGRID) [PMID 17353931]; CDSN (IntAct/BioGRID) [PMID 24981860]; CENPJ (IntAct/BioGRID) [PMID 26638075]; CEP120 (IntAct/BioGRID) [PMID 26638075]; CEP128 (IntAct/BioGRID) [PMID 26638075]; CEP135 (IntAct/BioGRID) [PMID 17353931, 26186194, 26496610, 26638075, 28514442, 33961781 and 2 more].
WRAP73 interacts with CEP162 (IntAct/BioGRID) [PMID 26638075]; CEP170 (IntAct/BioGRID) [PMID 26638075]; CEP290 (IntAct/BioGRID) [PMID 26638075]; CEP63 (IntAct/BioGRID) [PMID 26638075, 35709258]; CEP89 (IntAct/BioGRID) [PMID 26638075]; CLEC16A (IntAct/BioGRID) [PMID 26186194, 28514442, 33961781]; CNOT2 (IntAct/BioGRID) [PMID 26186194, 28514442]; CNOT9 (IntAct/BioGRID) [PMID 26186194, 28514442]; CNTRL (IntAct/BioGRID) [PMID 26638075]; COPS2 (IntAct/BioGRID) [PMID 17353931]; COPS3 (IntAct/BioGRID) [PMID 17353931]; COPS4 (IntAct/BioGRID) [PMID 17353931]; CPSF4 (IntAct) [PMID 26545777]; CTNND1 (IntAct) [PMID 26545777]; CUL3 (BioGRID) [PMID 35563538]; DCD (IntAct/BioGRID) [PMID 24981860]; DNAJA1 (BioGRID) [PMID 33961781]; DNAJA2 (BioGRID) [PMID 33961781]; DNAJB2 (BioGRID) [PMID 33961781]; DNAJB4 (IntAct/BioGRID) [PMID 26186194, 28514442]; DSP (IntAct) [PMID 26545777]; EBLN2 (IntAct/BioGRID) [PMID 17353931]; ENTR1 (IntAct) [PMID 26545777]; ENTREP1 (BioGRID) [PMID 33961781]; EPB41L5 (BioGRID) [PMID 33961781].
WRAP73 interacts with EPPK1 (IntAct) [PMID 17353931]; FAM120C (BioGRID) [PMID 29395067]; FAM133A (BioGRID) [PMID 33961781]; FAM90A1 (BioGRID) [PMID 26186194]; FKBP5 (BioGRID) [PMID 35271311]; GEMIN4 (IntAct) [PMID 17353931]; GET4 (IntAct/BioGRID) [PMID 17353931]; GGCT (IntAct/BioGRID) [PMID 24981860]; GNB2 (BioGRID) [PMID 26186194]; GNL3 (IntAct) [PMID 17353931]; GOLGA1 (BioGRID) [PMID 34079125]; GPS1 (IntAct/BioGRID) [PMID 17353931]; GSDMA (IntAct/BioGRID) [PMID 24981860]; H1-2 (IntAct/BioGRID) [PMID 24981860]; H2BC10 (BioGRID) [PMID 34079125]; H2BC4 (BioGRID) [PMID 34079125]; H2BC6 (BioGRID) [PMID 34079125]; H2BC7 (BioGRID) [PMID 34079125]; H2BC8 (BioGRID) [PMID 34079125]; HAX1 (BioGRID) [PMID 32877691]; HDAC6 (BioGRID) [PMID 33961781]; HDDC3 (IntAct/BioGRID) [PMID 26186194, 28514442, 33961781]; HERC4 (IntAct/BioGRID) [PMID 28514442, 33961781]; HNRNPC (IntAct/BioGRID) [PMID 24981860]; KIAA0753 (IntAct/BioGRID) [PMID 26638075].
WRAP73 interacts with KLHL15 (IntAct/BioGRID) [PMID 26186194, 28514442, 33961781]; LCA5 (IntAct/BioGRID) [PMID 26638075]; LFNG (BioGRID) [PMID 33961781]; LILRA5 (BioGRID) [PMID 33961781]; LRPPRC (IntAct/BioGRID) [PMID 17353931]; LRRC61 (BioGRID) [PMID 33957083]; LYZ (IntAct) [PMID 17353931]; MARS1 (IntAct) [PMID 17353931]; MCM3 (IntAct/BioGRID) [PMID 17353931]; MED4 (IntAct/BioGRID) [PMID 25281560]; MIB1 (BioGRID) [PMID 31462741]; MICAL1 (IntAct) [PMID 26675238]; MSH2 (IntAct) [PMID 17353931]; MTHFD1 (IntAct/BioGRID) [PMID 17353931]; MTHFD1L (IntAct/BioGRID) [PMID 17353931]; MTMR3 (BioGRID) [PMID 26186194]; MYH11 (IntAct) [PMID 17353931]; MYO1C (IntAct/BioGRID) [PMID 17353931]; NCOA5 (IntAct) [PMID 26545777]; NDC80 (BioGRID) [PMID 34079125]; NDUFA4 (IntAct) [PMID 17353931]; NIN (BioGRID) [PMID 28718761]; NPRL3 (BioGRID) [PMID 33961781]; NUDC (IntAct/BioGRID) [PMID 25036637, 33961781]; NUMA1 (IntAct) [PMID 26545777].
WRAP73 interacts with NUP155 (BioGRID) [PMID 34079125]; OBI1 (IntAct/BioGRID) [PMID 17353931, 26186194, 28514442, 29395067, 33961781]; ODF2 (IntAct/BioGRID) [PMID 26638075]; OFD1 (IntAct/BioGRID) [PMID 26496610]; OGT (IntAct/BioGRID) [PMID 17353931]; OSBPL9 (IntAct/BioGRID) [PMID 19615732, 26186194, 28514442, 33961781]; PCBP1 (IntAct) [PMID 17353931]; PCM1 (IntAct/BioGRID) [PMID 26638075]; PDHB (IntAct) [PMID 17353931]; PFDN1 (IntAct/BioGRID) [PMID 17353931]; PFDN2 (IntAct/BioGRID) [PMID 17353931, 33961781]; PFDN6 (IntAct/BioGRID) [PMID 17353931]; PHF14 (IntAct) [PMID 26545777]; PHYH (IntAct/BioGRID) [PMID 17353931]; PPL (IntAct) [PMID 17353931]; PRCC (IntAct/BioGRID) [PMID 26186194, 28514442, 33961781]; PSMB1 (IntAct) [PMID 17353931]; PSMD2 (IntAct/BioGRID) [PMID 17353931]; PSMD3 (IntAct/BioGRID) [PMID 17353931]; PTPN18 (BioGRID) [PMID 33961781]; QRICH1 (IntAct/BioGRID) [PMID 26186194, 28514442, 33961781]; RBM12 (IntAct/BioGRID) [PMID 26186194, 28514442, 33961781]; RC3H2 (BioGRID) [PMID 30209976]; RD3L (IntAct) [PMID 17353931]; RET (BioGRID) [PMID 26638075].
WRAP73 interacts with RIN3 (IntAct/BioGRID) [PMID 32552912]; RNF126 (BioGRID) [PMID 26186194]; RPS11 (IntAct) [PMID 17353931]; RTF2 (IntAct) [PMID 17353931]; S100A8 (IntAct/BioGRID) [PMID 24981860]; SASS6 (IntAct/BioGRID) [PMID 26638075]; SDCBP (IntAct/BioGRID) [PMID 26186194, 28514442, 33961781]; SLC25A22 (IntAct) [PMID 17353931]; SMAP1 (BioGRID) [PMID 17353931]; SMC3 (IntAct) [PMID 17353931]; SPEF1 (BioGRID) [PMID 33961781]; SPEN (IntAct/BioGRID) [PMID 26186194, 28514442, 33961781]; SPICE1 (IntAct/BioGRID) [PMID 26545777, 26638075]; SPOUT1 (IntAct) [PMID 26545777]; SPRR2A (IntAct) [PMID 17353931]; SPRR2E (IntAct/BioGRID) [PMID 24981860]; SQSTM1 (BioGRID) [PMID 34079125]; SREBF2 (IntAct) [PMID 26675238]; SSR3 (IntAct) [PMID 17353931]; SSR4 (IntAct/BioGRID) [PMID 17353931]; SSUH2 (BioGRID) [PMID 33961781]; SSX2IP (IntAct/BioGRID) [PMID 26186194, 26545777, 26638075, 26675238, 28514442, 33961781]; STIP1 (IntAct/BioGRID) [PMID 17353931]; SURF6 (BioGRID) [PMID 33961781]; TACC3 (IntAct) [PMID 26675238].
WRAP73 interacts with TERF2IP (BioGRID) [PMID 34079125]; TNKS1BP1 (IntAct/BioGRID) [PMID 26186194, 28514442, 33961781]; TRIM28 (IntAct) [PMID 17353931]; TUBAL3 (BioGRID) [PMID 33961781]; TUBB4B (IntAct) [PMID 26545777]; UBXN6 (BioGRID) [PMID 33961781]; UNC45A (IntAct) [PMID 17353931]; USP47 (BioGRID) [PMID 26186194]; VCP (IntAct/BioGRID) [PMID 17353931]; XPO1 (BioGRID) [PMID 26673895]; ZBTB44 (IntAct/BioGRID) [PMID 26186194, 28514442, 33961781]; ZC3H14 (IntAct/BioGRID) [PMID 26545777, 28514442, 33961781]; ZNRD2 (BioGRID) [PMID 26186194].